# glycerol-3-phosphate dehydrogenase (NAD+) activity

Organism: Aspergillus nidulans FGSC A4
Source: Gene Ontology annotations
Aspect: molecular function
Evidence codes: IEA electronic annotation

Catalysis of the reaction: NAD+ + sn-glycerol 3-phosphate = dihydroxyacetone phosphate + H+ + NADH.

Genes annotated directly (2):
- ANIA_06792 (glycerol-3-phosphate dehydrogenase (NAD(+)) gfdB): enables, IEA
- ANIA_00351 (glycerol-3-phosphate dehydrogenase (NAD(+)) gfdA): enables, IEA

Identifier: GO:0141152
Synonyms: alpha-glycerol phosphate dehydrogenase (NAD) activity; alpha-glycerophosphate dehydrogenase (NAD) activity; glycerol phosphate dehydrogenase (NAD) activity; glycerol-3-phosphate dehydrogenase (NAD) activity; glycerol-3-phosphate dehydrogenase [NAD+] activity; glycerophosphate dehydrogenase (NAD) activity
Parent terms: is a glycerol-3-phosphate dehydrogenase [NAD(P)+] activity
